Kinome_1218
Homo sapiens, DSigDB

Evidence: kinase inhibitor profiling, Roche panel

Targets (10):
- MAP4K2 (mitogen-activated protein kinase kinase kinase kinase 2): Ki 3.16228 nM
- FES (FES proto-oncogene, tyrosine kinase): Ki 7.94328 nM
- JAK3 (Janus kinase 3): Ki 10.0 nM
- CSNK2A1 (casein kinase 2 alpha 1): Ki 10.0 nM
- NEK4 (NIMA related kinase 4): Ki 12.5893 nM
- PLK4 (polo like kinase 4): Ki 7.94328 nM
- MAPK9 (mitogen-activated protein kinase 9): Ki 1.58489 nM
- SYK (spleen associated tyrosine kinase): Ki 10.0 nM
- PLK3 (polo like kinase 3): Ki 6.30957 nM
- MAPK8 (mitogen-activated protein kinase 8): Ki 5.01187 nM
